Organism: Xenopus tropicalis
Source: Alliance of Genome Resources disease annotations
Evidence codes: IEA electronic annotation

Associated genes (1):
- phox2a (paired like homeobox 2A): implicated via orthology, IEA based on PHOX2A (Hsa)

Disease: congenital fibrosis of the extraocular muscles 2
A congenital fibrosis of the extraocular muscles that is characterized by bilateral ptosis and restrictive ophthalmoplegia with the globes fixed in extreme abduction (exotropia) and that has material basis in homozygous mutation in the ARIX gene on chromosome 11q13.
Identifier: DOID:0081016
Synonyms: CFEOM2; congenital fibrosis of extraocular muscles 2; FEOM2 LOCUS
Parent terms: is a autosomal recessive disease; is a ptosis; is a congenital fibrosis of the extraocular muscles; is a Hereditary Eye Diseases
